VRK2 (Homo sapiens): relations recorded in curated interaction databases

VRK2 interacts with ACBD5 (BioGRID) [PMID 34079125]; AQP6 (IntAct/BioGRID) [PMID 32296183]; ARF6 (BioGRID) [PMID 34079125]; ARFGAP2 (BioGRID) [PMID 33961781]; ASB14 (BioGRID) [PMID 33961781]; ATG9A (BioGRID) [PMID 34369648]; ATP2A1 (BioGRID) [PMID 34079125]; B3GAT1 (BioGRID) [PMID 34079125]; BAX (IntAct) [PMID 23449449]; BCAP31 (BioGRID) [PMID 34079125]; BCL2 (IntAct) [PMID 16963744]; BCL2L1 (IntAct) [PMID 23449449]; C3orf52 (BioGRID) [PMID 33961781]; CA9 (BioGRID) [PMID 28692057]; CACNG7 (BioGRID) [PMID 33961781]; CANX (IntAct/BioGRID) [PMID 29568061, 35271311]; CCDC107 (BioGRID) [PMID 33961781]; CCDC47 (BioGRID) [PMID 35271311]; CCDC6 (BioGRID) [PMID 32062451]; CCT2 (BioGRID) [PMID 24298020]; CCT4 (BioGRID) [PMID 24298020]; CDC42 (IntAct/BioGRID) [PMID 20936779, 31871319]; CFTR (IntAct) [PMID 36012204]; CHRNB2 (BioGRID) [PMID 33961781]; CIAO1 (BioGRID) [PMID 37689310].
VRK2 interacts with CIB2 (BioGRID) [PMID 33961781]; CIT (BioGRID) [PMID 31586073]; CKAP4 (BioGRID) [PMID 34079125]; CLEC4E (BioGRID) [PMID 34709727]; COIL (IntAct) [PMID 21920476]; COX8A (BioGRID) [PMID 34079125]; CTDNEP1 (IntAct/BioGRID) [PMID 27880917]; CXADR (BioGRID) [PMID 34079125]; CYP19A1 (BioGRID) [PMID 33961781]; CYP26B1 (BioGRID) [PMID 33961781]; CYP2C18 (BioGRID) [PMID 33961781]; CYP2C9 (BioGRID) [PMID 34079125]; DDOST (BioGRID) [PMID 35271311]; DDRGK1 (BioGRID) [PMID 32807901]; DERL1 (BioGRID) [PMID 34079125]; DHFR2 (BioGRID) [PMID 34079125]; DHX38 (BioGRID) [PMID 33961781]; DNAH12 (BioGRID) [PMID 33961781]; DNAJC1 (BioGRID) [PMID 33957083]; DNAJC14 (BioGRID) [PMID 33957083]; DNAJC16 (BioGRID) [PMID 33957083]; DNAJC22 (BioGRID) [PMID 33957083]; DNAJC25 (BioGRID) [PMID 33957083]; DTNBP1 (BioGRID) [PMID 30062698]; DUOXA2 (BioGRID) [PMID 33961781].
VRK2 interacts with EBAG9 (BioGRID) [PMID 34079125]; EIF4G3 (BioGRID) [PMID 35271311]; ELOVL5 (BioGRID) [PMID 34079125]; EMD (BioGRID) [PMID 34079125]; EPHA8 (IntAct/BioGRID) [PMID 35384245]; ERGIC1 (BioGRID) [PMID 34079125]; ERGIC2 (BioGRID) [PMID 34079125]; ESR1 (IntAct/BioGRID) [PMID 31527615]; ESR2 (BioGRID) [PMID 29509190]; EVA1B (BioGRID) [PMID 33961781]; EVA1C (BioGRID) [PMID 33961781]; EVC2 (IntAct/BioGRID) [PMID 26638075]; FAF2 (IntAct/BioGRID) [PMID 26186194, 26389662, 28514442, 33961781]; FAM187B (IntAct/BioGRID) [PMID 26186194, 28514442, 33961781]; FFAR1 (BioGRID) [PMID 33961781]; FIS1 (BioGRID) [PMID 32877691]; FKBP8 (BioGRID) [PMID 32877691]; FPR1 (BioGRID) [PMID 33961781]; FTL (BioGRID) [PMID 33961781]; GJA1 (BioGRID) [PMID 34079125]; GJA5 (IntAct/BioGRID) [PMID 32296183]; GJD3 (BioGRID) [PMID 34079125]; GPR182 (BioGRID) [PMID 33961781]; GPR45 (BioGRID) [PMID 33961781]; H2BC10 (BioGRID) [PMID 34079125].
VRK2 interacts with H2BC4 (BioGRID) [PMID 34079125]; H2BC6 (BioGRID) [PMID 34079125]; H2BC7 (BioGRID) [PMID 34079125]; H2BC8 (BioGRID) [PMID 34079125]; H4C1 (BioGRID) [PMID 30804502]; H4C11 (BioGRID) [PMID 30804502]; H4C12 (BioGRID) [PMID 30804502]; H4C13 (BioGRID) [PMID 30804502]; H4C14 (BioGRID) [PMID 30804502]; H4C15 (BioGRID) [PMID 30804502]; H4C16 (BioGRID) [PMID 30804502]; H4C2 (BioGRID) [PMID 30804502]; H4C3 (BioGRID) [PMID 30804502]; H4C4 (BioGRID) [PMID 30804502]; H4C5 (BioGRID) [PMID 30804502]; H4C6 (BioGRID) [PMID 30804502]; H4C8 (BioGRID) [PMID 30804502]; H4C9 (BioGRID) [PMID 30804502]; HDLBP (BioGRID) [PMID 36244648]; HLA-DMB (BioGRID) [PMID 33961781]; HRAS (IntAct) [PMID 30194290]; HSD17B11 (BioGRID) [PMID 34079125]; HSD3B7 (BioGRID) [PMID 34079125]; IL17RA (BioGRID) [PMID 33961781]; ILK (IntAct/BioGRID) [PMID 25852190].
VRK2 interacts with INSR (IntAct/BioGRID) [PMID 35384245]; INSRR (BioGRID) [PMID 33961781]; KCNA2 (BioGRID) [PMID 33961781]; KCNC3 (BioGRID) [PMID 33961781]; KCNE3 (BioGRID) [PMID 33961781]; KCNK3 (IntAct) [PMID 36012204]; KRAS (IntAct/BioGRID) [PMID 30194290, 34079125]; KRTCAP2 (BioGRID) [PMID 35271311]; KSR1 (IntAct) [PMID 20679487, 22752157]; LAMP1 (IntAct/BioGRID) [PMID 29568061, 34079125]; LAMP2 (BioGRID) [PMID 34079125]; LAMP3 (BioGRID) [PMID 34079125]; LDHD (IntAct/BioGRID) [PMID 26496610]; LMAN1 (BioGRID) [PMID 34079125]; LMBR1L (BioGRID) [PMID 31073040]; LMNA (IntAct/BioGRID) [PMID 22412018, 29568061, 32344865, 34079125]; LMNB1 (BioGRID) [PMID 34079125]; LNPK (BioGRID) [PMID 34079125]; LNX1 (BioGRID) [PMID 22889411]; LRRC59 (BioGRID) [PMID 34079125]; MAP2K1 (IntAct) [PMID 20679487, 22752157]; MAP2K7 (IntAct/BioGRID/HPRD) [PMID 18286207]; MAP3K7 (IntAct/BioGRID/HPRD) [PMID 17709393, 18286207]; MAPK8 (IntAct/BioGRID/HPRD) [PMID 18286207]; MAPK8IP1 (IntAct/BioGRID/HPRD) [PMID 18286207].
VRK2 interacts with MAPK8IP2 (BioGRID) [PMID 18286207]; MARCHF4 (BioGRID) [PMID 33961781]; MARCHF5 (BioGRID) [PMID 32877691]; MARCKS (BioGRID) [PMID 34079125]; MFSD4A (BioGRID) [PMID 33961781]; MGARP (BioGRID) [PMID 33961781]; MKI67 (IntAct/BioGRID) [PMID 26949251]; MMGT1 (IntAct/BioGRID) [PMID 32296183]; MUSK (IntAct/BioGRID) [PMID 35384245]; MYC (BioGRID) [PMID 36424410]; NFATC2 (IntAct) [PMID 23105117]; NR2C2 (BioGRID) [PMID 30463901]; NRAS (IntAct) [PMID 30194290]; NTMT1 (BioGRID) [PMID 33961781]; NTRK3 (IntAct/BioGRID) [PMID 35384245]; NUP155 (BioGRID) [PMID 34079125]; NUP210 (BioGRID) [PMID 35271311]; NUP35 (BioGRID) [PMID 32344865]; OCLN (BioGRID) [PMID 34079125]; OGT (BioGRID) [PMID 32994395]; OST4 (BioGRID) [PMID 35271311]; OTULINL (BioGRID) [PMID 31056421]; P2RY8 (BioGRID) [PMID 33961781]; PANX1 (BioGRID) [PMID 34079125]; PCDHB3 (BioGRID) [PMID 33961781].
VRK2 interacts with PCM1 (BioGRID) [PMID 32062451]; PIGH (BioGRID) [PMID 33961781]; PLEKHA4 (BioGRID) [PMID 31091453]; PLGRKT (IntAct) [PMID 29568061]; PLK1 (BioGRID) [PMID 34140642]; PRADC1 (BioGRID) [PMID 33961781]; PRKACA (BioGRID) [PMID 33957083]; PTCHD3 (BioGRID) [PMID 33961781]; PTH2R (BioGRID) [PMID 33961781]; PTPN1 (BioGRID) [PMID 32877691]; PTRH2 (BioGRID) [PMID 29568061]; PXMP2 (BioGRID) [PMID 34079125]; RAB11A (BioGRID) [PMID 34079125]; RAB25 (BioGRID) [PMID 37232246]; RAB35 (BioGRID) [PMID 34079125]; RAB3B (BioGRID) [PMID 34079125]; RAB4A (BioGRID) [PMID 34079125]; RAB5A (BioGRID) [PMID 34079125]; RAB5C (BioGRID) [PMID 34079125]; RAB7A (BioGRID) [PMID 34432599]; RAB9A (BioGRID) [PMID 34079125]; RAC1 (BioGRID) [PMID 31871319]; RAC2 (BioGRID) [PMID 31871319]; RAC3 (BioGRID) [PMID 31871319]; RAF1 (BioGRID) [PMID 36244648].
VRK2 interacts with RAN (IntAct) [PMID 18617507]; RBX1 (BioGRID) [PMID 24298020]; RCBTB2 (BioGRID) [PMID 35271311]; REEP5 (BioGRID) [PMID 34079125]; RET (BioGRID) [PMID 32062451]; RHBDD1 (BioGRID) [PMID 31177093, 36857408]; RHBDF2 (BioGRID) [PMID 31177093]; RHOA (BioGRID) [PMID 31871319]; RHOC (BioGRID) [PMID 31871319]; RHOD (BioGRID) [PMID 31871319]; RHOF (BioGRID) [PMID 31871319]; RHOG (BioGRID) [PMID 31871319]; RHOH (BioGRID) [PMID 31871319]; RHOJ (BioGRID) [PMID 31871319]; RHOT2 (BioGRID) [PMID 32877691]; RMDN3 (BioGRID) [PMID 32877691]; RND1 (BioGRID) [PMID 31871319]; RND2 (BioGRID) [PMID 31871319]; RND3 (BioGRID) [PMID 31871319]; RNF4 (BioGRID) [PMID 29180619]; RPL31 (BioGRID) [PMID 34079125]; RPN1 (BioGRID) [PMID 34079125, 35271311]; RPN2 (BioGRID) [PMID 34079125, 35271311]; SCAP (BioGRID) [PMID 33961781]; SEC61B (BioGRID) [PMID 32788342, 34079125].
VRK2 interacts with SEC62 (BioGRID) [PMID 34079125]; SEC63 (BioGRID) [PMID 33957083]; SF3A1 (BioGRID) [PMID 35271311]; SLC16A11 (IntAct) [PMID 28666119]; SLC1A1 (BioGRID) [PMID 33961781]; SLC25A46 (BioGRID) [PMID 32877691]; SNRPC (BioGRID) [PMID 35271311]; SPINT2 (IntAct/BioGRID) [PMID 26186194, 28514442, 33961781]; SRPRB (IntAct/BioGRID) [PMID 26186194, 28514442, 33961781]; SSR1 (BioGRID) [PMID 34079125]; ST7 (BioGRID) [PMID 29395067]; STIM1 (BioGRID) [PMID 34079125]; STT3B (BioGRID) [PMID 35271311]; STX4 (BioGRID) [PMID 34079125]; STX7 (BioGRID) [PMID 34079125]; SYNE3 (BioGRID) [PMID 34079125]; TAB1 (IntAct/HPRD) [PMID 18286207]; TACR3 (BioGRID) [PMID 33961781]; TAF1 (BIND) [PMID 12808131]; TBXA2R (IntAct/BioGRID) [PMID 32296183]; TCP1 (BioGRID) [PMID 24298020]; TCTN2 (IntAct/BioGRID) [PMID 26638075]; TCTN3 (IntAct/BioGRID) [PMID 26638075]; TIPARP (BioGRID) [PMID 35439318]; TLCD3A (BioGRID) [PMID 33961781].
VRK2 interacts with TMED9 (BioGRID) [PMID 33961781]; TMEM14B (IntAct/BioGRID) [PMID 32296183]; TMEM17 (IntAct/BioGRID) [PMID 26638075]; TMEM192 (BioGRID) [PMID 33961781]; TMEM205 (IntAct/BioGRID) [PMID 32296183]; TMEM216 (IntAct/BioGRID) [PMID 26638075]; TMEM268 (BioGRID) [PMID 33961781]; TMEM67 (IntAct/BioGRID) [PMID 26638075]; TMEM88 (IntAct/BioGRID) [PMID 32296183]; TMEM9B (BioGRID) [PMID 33961781]; TMPO (BioGRID) [PMID 34079125]; TMPRSS11B (BioGRID) [PMID 34709727]; TMPRSS2 (BioGRID) [PMID 34709727]; TMPRSS3 (IntAct/BioGRID) [PMID 28514442, 33961781]; TMPRSS4 (BioGRID) [PMID 34709727]; TMT1A (BioGRID) [PMID 34079125]; TOLLIP (BioGRID) [PMID 33545068]; TP53 (BioGRID) [PMID 16704422]; TSPAN17 (BioGRID) [PMID 33961781]; ZNRF4 (IntAct/BioGRID) [PMID 28514442, 33961781]; ZRANB1 (BioGRID) [PMID 35944360].